# nonphotosensitive trichothiodystrophy 9

Organism: Homo sapiens
Source: Alliance of Genome Resources disease annotations
Evidence codes: IAGP association of genotype and phenotype

A nonphotosensitive trichothiodystrophy that is characterized by brittle hair and nails and scaly skin, accompanied by failure to thrive, microcephaly, and neuromotor developmental delay that has material basis in homozygous mutation in the MARS1 gene on chromosome 12q13.

Associated genes (1):
- MARS1 (methionyl-tRNA synthetase 1): implicated, IAGP

Identifier: DOID:0061024
Synonyms: TTD9
Parent terms: is a autosomal recessive disease; is a nonphotosensitive trichothiodystrophy
